Hermansky-Pudlak syndrome 2
Danio rerio, Alliance of Genome Resources disease annotations

A Hermansky-Pudlak syndrome that has material basis in homozygous or compound heterozygous mutation in the gene encoding the beta-3A subunit of the AP3 complex (AP3B1) on chromosome 5q14.1.

Identifier: DOID:0060540
Synonyms: Hermansky-Pudlak syndrome with neutropenia; HPS2; Platelet defects and oculocutaneous albinism
Parent terms: is a Hermansky-Pudlak syndrome
Evidence codes: IEA electronic annotation

Associated genes (3):
- ap3b1a (adaptor related protein complex 3 subunit beta 1a): implicated via orthology, IEA based on AP3B1 (Hsa), Ap3b1 (Mmu)
- ap3b1b (adaptor related protein complex 3 subunit beta 1b): implicated via orthology, IEA based on AP3B1 (Hsa), Ap3b1 (Mmu)
- ap3d1 (adaptor related protein complex 3 subunit delta 1): implicated via orthology, IEA based on Ap3d1 (Mmu)
